# theca

Organism: Homo sapiens
Source: Harmonizome dataset GeneRIF Biological Term Annotations
Set type: biological term
Association: gene-biological term associations from literature-supported statements describing functions of genes
Measurement: association by literature curation

Genes (21):
- GJA1 (gap junction protein alpha 1)
- BMP4 (bone morphogenetic protein 4)
- PSMC3IP (PSMC3 interacting protein)
- GLUL (glutamate-ammonia ligase)
- IGF1R (insulin like growth factor 1 receptor)
- HSPE1 (heat shock protein family E (Hsp10) member 1)
- IRS4 (insulin receptor substrate 4)
- CYP11A1 (cytochrome P450 family 11 subfamily A member 1)
- NFIC (nuclear factor I C)
- HGF (hepatocyte growth factor)
- IRS2 (insulin receptor substrate 2)
- P2RY2 (purinergic receptor P2Y2)
- IRS1 (insulin receptor substrate 1)
- ADIPOQ (adiponectin, C1Q and collagen domain containing)
- CYP17A1 (cytochrome P450 family 17 subfamily A member 1)
- BMP7 (bone morphogenetic protein 7)
- GATA6 (GATA binding protein 6)
- LHCGR (luteinizing hormone/choriogonadotropin receptor)
- NR4A1 (nuclear receptor subfamily 4 group A member 1)
- CXCL8 (C-X-C motif chemokine ligand 8)
- RETN (resistin)
